Organism: Danio rerio
Source: Alliance of Genome Resources curated wild-type expression
Aspect: zebrafish anatomy
Further genes annotated only to more specific terms: 452

Genes expressed here (96):
- arfip2b (ARF interacting protein 2b): (Segmentation:1-4 somites, RNA in situ); (Segmentation:10-13 somites, RNA in situ); 1 more
- arg2 (arginase 2): (Gastrula:75%-epiboly, RNA in situ); (Gastrula:Shield, RNA in situ); 4 more
- bcam (basal cell adhesion molecule (Lutheran blood group)): (Segmentation:10-13 somites, RNA in situ); (Segmentation:5-9 somites, RNA in situ); 1 more
- cby1 (chibby 1, beta catenin antagonist): (Segmentation:5-9 somites, RNA in situ) PMID:33131181
- cdh2 (cadherin 2, type 1, N-cadherin (neuronal)): (Gastrula:90%-epiboly, RNA in situ) PMID:18045497
- chrd (chordin): (Gastrula:Germ-ring, RNA in situ) PMID:25371059; (Gastrula:Shield, RNA in situ) PMID:25371059; 7 more
- ckap4 (cytoskeleton associated protein 4): (Segmentation:14-19 somites, RNA in situ); (Segmentation:5-9 somites, RNA in situ); 2 more
- cmasa (cytidine monophosphate N-acetylneuraminic acid synthetase a): (Gastrula:90%-epiboly, RNA in situ) PMID:22351762
- ctslb (cathepsin Lb): (Segmentation:10-13 somites, RNA in situ) PMID:17994032
- cxcl12b (C-X-C motif chemokine ligand 12b): (Segmentation:1-4 somites, RNA in situ) PMID:23079599
- dact1 (dishevelled binding antagonist of beta catenin 1): (Gastrula:75%-epiboly, RNA in situ) PMID:15188426
- dact2 (dishevelled binding antagonist of beta catenin 2): (Gastrula:Bud, RNA in situ) PMID:15188426; (Segmentation:5-9 somites, RNA in situ) PMID:15188426
- dapp1 (dual adaptor of phosphotyrosine and 3-phosphoinositides): (Segmentation:1-4 somites, RNA in situ); (Segmentation:10-13 somites, RNA in situ); 1 more
- dip2ba (DIP2 acetate--CoA ligase B (putative)a): (Gastrula:Shield, RNA in situ); (Gastrula:90%-epiboly, RNA in situ); 4 more
- dkk1b (dickkopf WNT signaling pathway inhibitor 1b): (Gastrula:75%-epiboly, RNA in situ) PMID:31786070
- dmd (dystrophin): (Segmentation:5-9 somites, RNA in situ) PMID:18042440
- egln3 (egl-9 family hypoxia inducible factor 3): (Gastrula:Bud, RNA in situ); (Gastrula:Germ-ring, RNA in situ); 4 more
- epha4a (eph receptor A4a): (Segmentation:1-4 somites, RNA in situ) PMID:27385009; (Segmentation:5-9 somites, RNA in situ) PMID:27385009
- epha7 (eph receptor A7): (Segmentation:14-19 somites, RNA in situ) PMID:8806819
- etv4 (ETS variant transcription factor 4): (Segmentation:1-4 somites, RNA in situ) PMID:18606146; (Gastrula:Bud, RNA in situ) PMID:18606146; 1 more
- ext1a (exostosin glycosyltransferase 1a): (Segmentation:1-4 somites, RNA in situ) PMID:15614771
- ext1b (exostosin glycosyltransferase 1b): (Gastrula:75%-epiboly, RNA in situ) PMID:15614771
- fbln2 (fibulin 2): (Gastrula:Germ-ring, RNA in situ); (Gastrula:Bud, RNA in situ); 4 more
- fgf3 (fibroblast growth factor 3): (Gastrula:Bud, RNA in situ) PMID:16958103
- fgf8a (fibroblast growth factor 8a): (Segmentation:1-4 somites, RNA in situ) PMID:18606146
- foxa1 (forkhead box A1): (Gastrula:Bud, RNA in situ) PMID:21172337
- foxa2 (forkhead box A2): (Segmentation:5-9 somites, RNA in situ) PMID:10490647; (Segmentation:5-9 somites, RNA in situ) PMID:18058915; 15 more
- foxa3 (forkhead box A3): (Gastrula:90%-epiboly, RNA in situ) PMID:10545242
- foxd3 (forkhead box D3): (Gastrula:75%-epiboly, immunohistochemistry) PMID:16364284; (Gastrula:90%-epiboly, RNA in situ) PMID:21963426
- foxj1b (forkhead box J1b): (Gastrula:75%-epiboly, RNA in situ) PMID:19284996
- gnav1 (guanine nucleotide binding protein (G protein) alpha v1): (Segmentation:5-9 somites, RNA in situ) PMID:38727814
- grna (granulin a): (Segmentation:5-9 somites, RNA in situ) PMID:16277664
- grnb (granulin b): (Segmentation:5-9 somites, RNA in situ) PMID:16277664
- gsc (goosecoid): (Gastrula:Bud, RNA in situ) PMID:16216234; (Gastrula:Bud, RNA in situ) PMID:17719025; 4 more
- gspt1 (G1 to S phase transition 1): (Segmentation:5-9 somites, RNA in situ); (Segmentation:10-13 somites, RNA in situ); 1 more
- hoxb5a (homeobox B5a): (Segmentation:10-13 somites, RNA in situ) PMID:18031199
- hoxc10a (homeobox C10a): (Gastrula:90%-epiboly, RNA in situ) PMID:26335559; (Gastrula:75%-epiboly, RNA in situ) PMID:26335559
- im:7148223: (Gastrula:50%-epiboly, RNA in situ); (Gastrula:Shield, RNA in situ); 4 more
- ip6k2b (inositol hexakisphosphate kinase 2b): (Gastrula:90%-epiboly, RNA in situ); (Gastrula:Bud, RNA in situ); 4 more
- ippk (inositol-pentakisphosphate 2-kinase): (Segmentation:5-9 somites, RNA in situ) PMID:15992547; (Segmentation:1-4 somites, RNA in situ) PMID:15992547; 1 more
- ism1 (isthmin 1): (Gastrula:Bud, RNA in situ) PMID:33367974; (Pharyngula:Prim-5, RNA in situ) PMID:33367974
- lft1 (lefty1): (Gastrula:75%-epiboly, RNA in situ) PMID:15084283; (Gastrula:75%-epiboly, RNA in situ) PMID:15992547
- lhx1a (LIM homeobox 1a): (Segmentation:5-9 somites, RNA in situ); (Segmentation:10-13 somites, RNA in situ); 1 more
- msgn1 (mesogenin 1): (Gastrula:75%-epiboly, RNA in situ) PMID:19158186
- mych (myelocytomatosis oncogene homolog): (Gastrula:75%-epiboly, RNA in situ) PMID:24643012; (Gastrula:50%-epiboly, RNA in situ) PMID:24643012; 2 more
- mycla (MYCL proto-oncogene, bHLH transcription factor a): (Gastrula:75%-epiboly, RNA in situ) PMID:24643012; (Gastrula:Germ-ring, RNA in situ) PMID:24643012; 2 more
- myod1 (myogenic differentiation 1): (Segmentation:14-19 somites, RNA in situ) PMID:16499899; (Segmentation:5-9 somites, RNA in situ) PMID:25160974
- ndr2 (nodal-related 2): (Gastrula:90%-epiboly, RNA in situ) PMID:29140249; (Gastrula:90%-epiboly, RNA in situ) PMID:18514184; 2 more
- net1 (neuroepithelial cell transforming 1): (Gastrula:75%-epiboly, RNA in situ) PMID:28778986
- nkd1 (NKD inhibitor of WNT signaling pathway 1): (Gastrula:75%-epiboly, RNA in situ) PMID:17689523
- nog1 (noggin 1): (Gastrula:75%-epiboly, RNA in situ) PMID:10491267; (Gastrula:75%-epiboly, RNA in situ) PMID:17686615
- noto (notochord homeobox): (Segmentation:1-4 somites, RNA in situ) PMID:22890044; (Segmentation:5-9 somites, RNA in situ) PMID:10490647; 6 more
- nrip1a (nuclear receptor interacting protein 1a): (Gastrula:Germ-ring, RNA in situ); (Gastrula:Shield, RNA in situ); 4 more
- ntd5 (ntl-dependent gene 5): (Gastrula:75%-epiboly, RNA in situ); (Gastrula:Bud, RNA in situ); 8 more
- nucb2a (nucleobindin 2a): (Segmentation:14-19 somites, RNA in situ)
- otx1 (orthodenticle homeobox 1): (Gastrula:75%-epiboly, RNA in situ) PMID:7893604
- p3h3 (prolyl 3-hydroxylase 3): (Segmentation:14-19 somites, RNA in situ)
- pappa2 (pappalysin 2): (Segmentation:5-9 somites, RNA in situ) PMID:25236600
- pcdh8.1 (protocadherin 8, tandem duplication 1): (Segmentation:5-9 somites, RNA in situ) PMID:9693142; (Segmentation:1-4 somites, RNA in situ) PMID:9693142; 1 more
- plpp1a (phospholipid phosphatase 1a): (Gastrula:Bud, RNA in situ); (Gastrula:90%-epiboly, RNA in situ); 4 more
- prdm1a (PR domain containing 1a, with ZNF domain): (Gastrula:90%-epiboly, RNA in situ) PMID:15458650
- prickle1b (prickle homolog 1b): (Segmentation:5-9 somites, RNA in situ); (Segmentation:10-13 somites, RNA in situ); 2 more
- rab32a (RAB32a, member RAS oncogene family): (Gastrula:75%-epiboly, RNA in situ) PMID:26818140
- raph1b (Ras association (RalGDS/AF-6) and pleckstrin homology domains 1b): (Segmentation:5-9 somites, RNA in situ); (Segmentation:1-4 somites, RNA in situ); 1 more
- rasgef1ba (RasGEF domain family, member 1Ba): (Gastrula:Bud, RNA in situ) PMID:17239665
- rcn1 (reticulocalbin 1, EF-hand calcium binding domain): (Segmentation:14-19 somites, RNA in situ)
- scarb2a (scavenger receptor class B, member 2a): (Segmentation:5-9 somites, RNA in situ) PMID:26743566
- sema4c (sema domain, immunoglobulin domain (Ig), transmembrane domain (TM) and short cytoplasmic domain, (semaphorin) 4C): (Segmentation:1-4 somites, RNA in situ); (Segmentation:5-9 somites, RNA in situ); 1 more
- shha (sonic hedgehog signaling molecule a): (Pharyngula:Prim-5, RNA in situ) PMID:18025082; (Segmentation:1-4 somites, RNA in situ) PMID:19418450; 8 more
- six3b (SIX homeobox 3b): (Segmentation:1-4 somites, RNA in situ) PMID:9655819
- slc12a2 (solute carrier family 12 member 2): (Gastrula:90%-epiboly, RNA in situ); (Gastrula:Bud, RNA in situ); 4 more
- slit2 (slit homolog 2 (Drosophila)): (Gastrula:Bud, RNA in situ) PMID:11161558; (Gastrula:75%-epiboly, RNA in situ) PMID:11161558
- slit3 (slit homolog 3 (Drosophila)): (Gastrula:Bud, RNA in situ) PMID:11161558
- smo (smoothened, frizzled class receptor): (Gastrula:Bud, RNA in situ) PMID:11493557
- snai1a (snail family zinc finger 1a): (Gastrula:75%-epiboly, RNA in situ) PMID:8306883; (Gastrula:90%-epiboly, RNA in situ) PMID:17965052; 1 more
- snai1b (snail family zinc finger 1b): (Gastrula:90%-epiboly, RNA in situ) PMID:17965052; (Gastrula:Bud, RNA in situ) PMID:17965052
- sp5l (Sp5 transcription factor-like): (Segmentation:5-9 somites, RNA in situ) PMID:30080849
- spon1b (spondin 1b): (Segmentation:5-9 somites, RNA in situ) PMID:9441663
- spon2a (spondin 2a, extracellular matrix protein): (Segmentation:1-4 somites, RNA in situ) PMID:9441663
- spty2d1 (SPT2 chromatin protein domain containing 1): (Gastrula:75%-epiboly, RNA in situ); (Gastrula:Shield, RNA in situ); 4 more
- tbx2b (T-box transcription factor 2b): (Segmentation:1-4 somites, RNA in situ) PMID:10331981; (Gastrula:75%-epiboly, RNA in situ) PMID:10331981; 1 more
- tbx6 (T-box transcription factor 6): (Segmentation:5-9 somites, RNA in situ) PMID:22890044
- tbxta (T-box transcription factor Ta): (Segmentation:10-13 somites, RNA in situ) PMID:16672337; (Segmentation:10-13 somites, RNA in situ) PMID:19158186; 41 more
- tjp1a (tight junction protein 1a): (Segmentation:5-9 somites, RNA in situ) PMID:17632043
- tjp1b (tight junction protein 1b): (Segmentation:10-13 somites, RNA in situ) PMID:17632043
- tjp3 (tight junction protein 3): (Segmentation:10-13 somites, RNA in situ) PMID:17632043
- tob1a (transducer of ERBB2, 1a): (Segmentation:5-9 somites, RNA in situ) PMID:16890162; (Gastrula:75%-epiboly, RNA in situ) PMID:16890162
- tph1b (tryptophan hydroxylase 1b): (Gastrula:90%-epiboly, RNA in situ); (Gastrula:75%-epiboly, RNA in situ); 4 more
- trib3 (tribbles pseudokinase 3): (Gastrula:Bud, RNA in situ) PMID:24292884; (Segmentation:10-13 somites, RNA in situ) PMID:24292884
- tsku (tsukushi small leucine rich proteoglycan homolog (Xenopus laevis)): (Gastrula:Germ-ring, RNA in situ); (Gastrula:75%-epiboly, RNA in situ); 4 more
- tslig1 (tRNA splicing ligase complex subunit 1): (Segmentation:14-19 somites, RNA in situ)
- twist2 (twist2): (Segmentation:10-13 somites, RNA in situ) PMID:17567594; (Gastrula:75%-epiboly, RNA in situ) PMID:17685477; 10 more
- ubald2 (UBA-like domain containing 2): (Gastrula:90%-epiboly, RNA in situ); (Gastrula:50%-epiboly, RNA in situ); 4 more
- wnt5b (wingless-type MMTV integration site family, member 5b): (Segmentation:1-4 somites, RNA in situ) PMID:12676324
- ypel1 (yippee-like 1): (Segmentation:14-19 somites, RNA in situ)
- zic2a (zic family member 2 (odd-paired homolog, Drosophila), a): (Gastrula:75%-epiboly, RNA in situ) PMID:18248235

Structure: axial mesoderm
Region of the mesoderm that is located along the rostral-caudal axis of the embryo.
Identifier: ZFA:0001204
Parent terms: is a mesoderm
Child terms with annotated genes: prechordal plate (434); axial chorda mesoderm (106)
